# HEL

Organism: Homo sapiens
Source: Enrichr library DepMap WG CRISPR Screens Broad CellLines 2019
Set type: genes whose CRISPR knockout reduces the fitness of a cancer cell line
Resource: https://depmap.org/

Genes (448):
ABCG1, ACD, ACSL3, ACTR5, ADAMTS10, ADAMTSL1, ADCY3, ADSS2, AHCYL1, AK3, AKR7A3, ALDH18A1, AMBRA1, ANKRD11, AP2A1, AP3B1, APC, ARF6, ARHGAP11A, ARHGAP11B, ARID1A, ARID2, ARID3B, ARID4B, ARMH1,
ASF1B, ASS1, ATG4D, ATG9A, ATIC, ATP1B3, ATP5F1A, ATP5MC1, ATP5MG, ATP6V0D1, ATXN10, BET1, BIN1, BIRC2, BIRC6, BLOC1S3, BMF, BPNT1, BRD2, BRD8, BRIP1, BTBD9, C12orf56, C16orf86, C17orf58,
CAD, CAND1, CASC3, CBFB, CCDC106, CCDC171, CCDC184, CCDC32, CCNC, CD1D, CD2BP2, CD8B, CDC37L1, CDH15, CDH5, CDK4, CDK5RAP1, CDS2, CEP135, CEP152, CEP55, CER1, CHTF18, CIT, CLK2,
CLK3, CMIP, CMTR2, CNOT10, CNTLN, COA5, COP1, COQ5, COX10, COX11, COX6A1, CPAMD8, CPAP, CPNE5, CREBBP, CRTC3, CRYGB, CTC1, CTDNEP1, CUL7, CYB5B, CYFIP1, CYP27B1, CYP4F11, DAXX,
DDN, DDRGK1, DDX19B, DDX39A, DEFB115, DERL2, DET1, DLD, DLST, DMAC1, DMKN, DNAJA1, DNAJB11, DNAJC14, DND1, DOCK6, DPM1, DPM3, DPPA3, DYRK1A, E2F1, EAPP, EDEM2, EDRF1, EFR3A,
EIF4E2, EIF4EBP1, ELOF1, EMC6, ENSA, EP300, EPB42, EPC2, EPS8L3, ERCC4, ERMP1, FADS2, FBN3, FBXW11, FCHO1, FDX1, FIBP, FIS1, FLI1, FLII, FOXL2, FOXM1, FOXN4, FOXS1, FPGS,
FSAF1, FTCD, GABPB1, GCSH, GDI2, GFI1B, GFPT1, GGT1, GGT7, GIGYF2, GOLGA8M, GPATCH1, GSE1, GTF2H2, GTF2I, GTF3C3, GTSE1, H2AC18, H2BC15, H2BC3, H3C11, H4C12, HCRTR1, HERC2, HEXIM1,
HLA-F, HNRNPCL1, HSD17B4, HSP90AB1, HSPA1B, HSPA4, ICAM5, INSL6, INTS12, IPPK, IRS2, ITGA4, JAK2, KCNA10, KCNJ4, KCNJ6, KCTD21, KDM4C, KIF20A, KLF1, KLF7, KLK5, KMT2D, KRT6A, KRTAP10-1,
KRTAP10-9, KRTAP15-1, KRTAP19-3, KRTAP19-8, LARP1, LCMT1, LDB1, LEO1, LIAS, LIN54, LMO2, LTN1, LURAP1L, MACIR, MARCHF5, MBD3, MEAF6, MED15, MED16, MED23, MED24, MED25, MED31, MEMO1, MEX3A,
MGAT1, MICOS13, MIMS1, MLX, MNT, MOK, MPHOSPH6, MPL, MROH7, MRPS30, MT2A, MTF1, MTHFD1, MTRNR2L1, MYB, MZF1, NACA2, NAGLU, NAMPT, NCALD, NCOA4, NCS1, NECAB3, NFE2, NFIB,
NPIPA5, NPIPB5, NPIPB6, NPM3, NXT1, OGDH, OLFML2A, OR8A1, OTX1, OVCA2, P3H4, PAICS, PARN, PCED1B, PDCD1LG2, PDCD6IP, PEX1, PEX13, PEX19, PEX26, PEX5, PEX6, PFAS, PFDN4, PGP,
PI4KB, PIAS1, PITRM1, PKD1, PLAGL2, PLGLB2, PLIN2, PLPP6, PMM2, PNRC2, POLQ, POLR1G, PPCDC, PPP2R2A, PRAMEF5, PRCC, PRKCSH, PRODH, PRODH2, PRPF39, PRRT2, PSAT1, PSME2, PSMF1, PSRC1,
PTAR1, PTGER3, PTMA, PUM3, QRICH1, RAB10, RAB11A, RAB4A, RAB5IF, RAC3, RAD1, RANBP1, RANBP6, RAVER1, RBM15, RBM33, RBX1, RDH13, RFC1, RFFL, RFK, RHOA, RHOF, RIF1, RIGI,
RLN1, RLN2, RNF31, RPIA, RPL22, RPP25L, RPUSD2, RRAGA, RREB1, RUNX1, SACK1C, SAXO1, SCAF8, SCAND1, SCO2, SDF2L1, SEPHS1, SERINC4, SET, SETD1B, SETD5, SHISA5, SHMT1, SIVA1, SLC19A1,
SLC25A19, SLC39A10, SLC3A2, SLC4A5, SLC71A1, SLC7A1, SLC9D1, SLX9, SMARCC1, SMG8, SMTN, SMUG1, SOS1, SP1, SP2, SP5, SPATA6L, SPICE1, SPRING1, SRD5A3, SREBF1, ST6GAL2, STN1, STX4, STXBP1,
SYT15, SYVN1, TAF12, TAF6L, TCP10L, TEPSIN, TIAM1, TIE1, TIGD1, TM9SF4, TMEM208, TMEM39B, TNPO1, TOPORS, TPD52L3, TRABD, TRAF2, TRIP12, TRNAU1AP, TRPM2, TSC1, TSC2, TSC22D2, TSSK4, TTF1,
TUBA4A, TUBD1, TULP1, TUSC1, TVP23C, TYMS, TYRO3, TYRP1, TYW1B, UBE2C, UBE2E3, UBE2G2, UBE2K, UBE2S, UBE2Z, UMPS, UQCC1, USP14, USP19, USP50, VAPA, VCPIP1, VPS16, VPS4A, VPS52,
VPS72, WASHC3, WBP1L, WDR48, WDR59, WDR83, WDR86, WDR88, XTBD1, YPEL1, YPEL3, YTHDF2, ZDHHC21, ZDHHC7, ZEB2, ZFP36L2, ZNF133, ZNF24, ZNF335, ZNF384, ZNF506, ZNF629, ZNF680
